Set: Abnormal Forebrain Morphology MP:0000783
Species: Mus musculus
Database: Enrichr library MGI Mammalian Phenotype Level 4 2024
Set type: genes associated with a phenotype
Resource: http://www.informatics.jax.org/

Genes (116):
Col4a2, Nsun2, Rest, Mecom, Pax6, Zfp423, Tulp3, Man2b1, Rala, Pdpk1, Alx1, Psph, Cdon, Tnnc1, Brd2, Kif20b, Elp2, Lynx1, Smarcc1, MORC2, Rpgrip1l, Tcf7l2, Pdzk1, Ranbp1, Pthlh,
Erbb3, Trim45, Casp3, Hhex, Slc25a1, Ift88, Jun, Pkmyt1, Eif2b5, Setd5, H13, Gli3, Tiam1, Neurog2, Disp1, Sptan1, Cert1, Shh, Polb, Chtop, Lrp1, Lrp2, Cirsr, Ski, Cgn,
Col2a1, S1pr1, Ptpn6, Katnb1, Crkl, Traf6, Foxd1, Zmynd11, Tcof1, Prrc2b, Tbr1, Lrp6, Sod2, Coro1c, Lmnb2, Napa, Snx3, Sema6a, Tent5c, Hira, Kif2a, Psen1, Scube1, Crebbp, Mtf1,
Zic3, Hhat, Wdr11, Nsdhl, Rdh10, Sh3pxd2a, Adamts3, Otx2, Hesx1, Apaf1, Actn4, Mtor, Slc20a2, Foxc1, Mybphl, Dbn1, Cdk5r1, Psap, Cecr2, Vangl2, Cables1, Inpp5e, Shtn1, Ssr2, Galc,
Ss18l1, Bbox1, Trim67, Cckar, Rax, Cenpa, Anapc15, Wnt1, Htt, Camsap3, Rexo1, Pgap1, Tfap2a, Nkx2-1, Dlg4, Ppm1l
